Relations of Homo sapiens CSNK2A3 in curated interaction databases, through Pathway Commons

CSNK2A3 interacts with ABR (BioGRID) [PMID 36736316]; ADNP (BioGRID) [PMID 36736316]; ANKRD36 (BioGRID) [PMID 36736316]; ANKRD36B (BioGRID) [PMID 36736316]; ANKRD36C (BioGRID) [PMID 36736316]; ARK2N (BioGRID) [PMID 36736316]; AUTS2 (BioGRID) [PMID 36736316]; BCLAF1 (BioGRID) [PMID 36736316]; CD274 (BioGRID) [PMID 32941674]; CEP170 (BioGRID) [PMID 36736316]; CFAP97 (BioGRID) [PMID 36736316]; CFTR (IntAct) [PMID 31324722]; CHD4 (BioGRID) [PMID 36736316]; CIT (BioGRID) [PMID 31586073]; CSNK2B (BioGRID) [PMID 36736316]; CT45A1 (BioGRID) [PMID 36736316]; CT45A3 (BioGRID) [PMID 36736316]; CTR9 (BioGRID) [PMID 36736316]; DCAF7 (BioGRID) [PMID 36736316]; DDRGK1 (BioGRID) [PMID 32807901]; DDX39A (BioGRID) [PMID 32393512]; DDX41 (BioGRID) [PMID 36736316]; DEK (BioGRID) [PMID 36736316]; DOT1L (BioGRID) [PMID 35850772]; EFCAB14 (BioGRID) [PMID 36736316].
CSNK2A3 interacts with EIF3B (BioGRID) [PMID 36736316]; EIF3C (BioGRID) [PMID 36736316]; EIF3CL (BioGRID) [PMID 36736316]; EIF3D (BioGRID) [PMID 36736316]; EIF3E (BioGRID) [PMID 36736316]; EIF3F (BioGRID) [PMID 36736316]; EIF3G (BioGRID) [PMID 36736316]; EIF3H (BioGRID) [PMID 36736316]; EIF3I (BioGRID) [PMID 36736316]; EIF3J (BioGRID) [PMID 36736316]; EIF3K (BioGRID) [PMID 36736316]; EIF3L (BioGRID) [PMID 36736316]; EIF3M (BioGRID) [PMID 36736316]; EIF6 (BioGRID) [PMID 36736316]; ERH (BioGRID) [PMID 36736316]; F2RL3 (BioGRID) [PMID 36736316]; FBRS (BioGRID) [PMID 36736316]; GATAD2A (BioGRID) [PMID 36736316]; GATAD2B (BioGRID) [PMID 36736316]; GPATCH2 (BioGRID) [PMID 36736316]; GPATCH2L (BioGRID) [PMID 36736316]; GRAMD1B (BioGRID) [PMID 36736316]; H2AX (BioGRID) [PMID 28242625]; HAGHL (BioGRID) [PMID 36736316]; HDAC1 (BioGRID) [PMID 36736316].
CSNK2A3 interacts with HDAC2 (BioGRID) [PMID 36736316]; HDGFL2 (BioGRID) [PMID 36736316]; HIRIP3 (BioGRID) [PMID 36736316]; IFI16 (BioGRID) [PMID 31665637]; IPMK (BioGRID) [PMID 36736316]; KIF14 (BioGRID) [PMID 31586073]; KIF23 (BioGRID) [PMID 31586073]; KLHL6 (BioGRID) [PMID 36736316]; LYN (IntAct/BioGRID) [PMID 31980649]; LYST (BioGRID) [PMID 36736316]; MAPT (IntAct) [PMID 35063084]; MBD3 (BioGRID) [PMID 36736316]; MEN1 (BioGRID) [PMID 35850772]; METTL14 (BioGRID) [PMID 36597993]; MMP1 (BioGRID) [PMID 36736316]; MTA2 (BioGRID) [PMID 36736316]; MTPN (BioGRID) [PMID 36736316]; NKAP (BioGRID) [PMID 36736316]; NKAPD1 (BioGRID) [PMID 36736316]; NKTR (BioGRID) [PMID 36736316]; NOLC1 (BioGRID) [PMID 36736316]; NUCKS1 (BioGRID) [PMID 36736316]; NUP133 (BioGRID) [PMID 36736316]; OPTN (BioGRID) [PMID 36736316]; OSBPL8 (BioGRID) [PMID 36736316].
CSNK2A3 interacts with PARN (BioGRID) [PMID 36736316]; PCDH18 (BioGRID) [PMID 36736316]; PCGF3 (BioGRID) [PMID 36736316]; PCGF5 (BioGRID) [PMID 36736316]; PIP4K2A (BioGRID) [PMID 36736316]; PIP4K2B (BioGRID) [PMID 36736316]; PIP4K2C (BioGRID) [PMID 36736316]; PML (BioGRID) [PMID 14522971, 20625391]; PRC1 (BioGRID) [PMID 31586073]; PRKCI (IntAct/BioGRID) [PMID 31980649]; PRKCZ (IntAct/BioGRID) [PMID 31980649]; RBBP4 (BioGRID) [PMID 36736316]; RBBP7 (BioGRID) [PMID 36736316]; RCC2 (BioGRID) [PMID 36736316]; RING1 (BioGRID) [PMID 36736316]; RIPK1 (IntAct/BioGRID) [PMID 31980649]; RNF111 (BioGRID) [PMID 36736316]; RNF113A (BioGRID) [PMID 36736316]; RNF2 (BioGRID) [PMID 36736316]; RPS6KA3 (IntAct/BioGRID) [PMID 31980649]; RTF1 (BioGRID) [PMID 36736316]; SAP30BP (BioGRID) [PMID 36736316]; SF3A1 (BioGRID) [PMID 36736316]; SH3KBP1 (IntAct/BioGRID) [PMID 31980649]; SRC (IntAct/BioGRID) [PMID 31980649].
CSNK2A3 interacts with SRRM1 (BioGRID) [PMID 36736316]; STIP1 (BioGRID) [PMID 33239621]; TCF7L2 (IntAct) [PMID 30833792]; THRAP3 (BioGRID) [PMID 36736316]; TRIM67 (BioGRID) [PMID 36215168]; UFL1 (BioGRID) [PMID 32807901]; WDR82 (BioGRID) [PMID 36736316]; YAF2 (BioGRID) [PMID 36736316]; ZC3H4 (BioGRID) [PMID 36736316]; ZNF687 (BioGRID) [PMID 36736316].